# CAGCCCC

Organism: Gallus gallus
Source: miEAA, miRBase Seed family mature

microRNAs (1):
- gga-miR-6609-3p
